# neurodegeneration with brain iron accumulation 2B

Organism: Homo sapiens
Source: Rat Genome Database disease ontology annotations
Evidence codes: EXP inferred from experiment; IAGP association of genotype and phenotype

A neurodegeneration with brain iron accumulation that has material basis in autosomal recessive inheritance of mutation in the PLA2G6 gene on chromosome 22q13.1.

Genes annotated directly (3):
- PLA2G6 (phospholipase A2 group VI): EXP from CTD; IAGP from ClinVar; IAGP from OMIM; 15 more
- C19orf12 (chromosome 19 open reading frame 12): IAGP from ClinVar PMID:25741868
- COASY (Coenzyme A synthase): IAGP from ClinVar PMID:17576681

Identifier: DOID:0110736
Synonyms: atypical neuroaxonal dystrophy; NBIA2B; Neurodegeneration With Brain Iron Accumulation, PLA2G6-Related
Parent terms: is a autosomal recessive disease; is a neurodegeneration with brain iron accumulation
